Organism: Mus musculus
Source: Enrichr library MGI Mammalian Phenotype Level 4 2024
Set type: genes associated with a phenotype
Resource: http://www.informatics.jax.org/

Genes (12):
- Best1 (bestrophin 1)
- Brwd1 (bromodomain and WD repeat domain containing 1)
- Cd59a (CD59a antigen)
- Csf1 (colony stimulating factor 1 (macrophage))
- Ephb6 (Eph receptor B6)
- Ide (insulin degrading enzyme)
- Kcng4 (potassium voltage-gated channel, subfamily G, member 4)
- Pfdn5 (prefoldin 5)
- Pfn4 (profilin family, member 4)
- Prm2 (protamine 2)
- Qki (quaking, KH domain containing RNA binding)
- Trpv6 (transient receptor potential cation channel, subfamily V, member 6)

Gene set: Necrospermia MP:0009325
